Relations of Homo sapiens TRIM8 in curated interaction databases, through Pathway Commons

TRIM8 interacts with BRAP (IntAct/BioGRID) [PMID 22493164]; CATSPER1 (IntAct/BioGRID) [PMID 32296183]; CBL (IntAct/BioGRID) [PMID 22493164]; CCNH (BioGRID) [PMID 21988832]; CD2AP (IntAct) [PMID 31413325]; CDSN (BioGRID) [PMID 33961781]; CUL3 (BioGRID) [PMID 35563538]; DCUN1D1 (IntAct/BioGRID) [PMID 32296183]; ELAVL1 (BioGRID) [PMID 19322201]; ERG (BioGRID) [PMID 34329586]; ESR1 (BioGRID) [PMID 33163282]; EWSR1 (BioGRID) [PMID 34329586]; FAM124B (IntAct/BioGRID) [PMID 32296183]; FLII (BioGRID) [PMID 34329586]; FMR1 (IntAct) [PMID 31413325]; GPX1 (BioGRID) [PMID 35968584]; HOXA1 (IntAct/BioGRID) [PMID 32296183]; HSP90AB1 (BioGRID) [PMID 21689689]; ITSN1 (BioGRID) [PMID 22558309]; KIF11 (BioGRID) [PMID 31904480]; KIFC1 (BioGRID) [PMID 31904480]; KLHL2 (IntAct/BioGRID) [PMID 28514442, 33961781]; LNX1 (IntAct/BioGRID) [PMID 32296183]; LONRF1 (IntAct/BioGRID) [PMID 32296183]; MAGEA1 (BioGRID) [PMID 25590999].
TRIM8 interacts with MAGEC2 (BioGRID) [PMID 25590999]; MAP3K7 (BioGRID) [PMID 22084099, 27956576, 27981609, 32268115]; MIF (BioGRID) [PMID 35271311]; MKRN3 (IntAct/BioGRID) [PMID 22493164]; MSL2 (IntAct/BioGRID) [PMID 22493164]; MTURN (IntAct/BioGRID) [PMID 32296183]; NFKBIA (BioGRID) [PMID 32463919]; NOD2 (IntAct) [PMID 22829933]; NR3C1 (BioGRID) [PMID 31182584]; NRIP1 (IntAct) [PMID 35914814]; NUDT10 (IntAct/BioGRID) [PMID 32296183]; OTUB2 (IntAct/BioGRID) [PMID 23105109, 32296183]; PCGF5 (IntAct/BioGRID) [PMID 22493164]; PCK1 (BioGRID) [PMID 33961781]; PIAS3 (BioGRID) [PMID 20516148]; PLK1 (BioGRID) [PMID 31904480]; RAD18 (IntAct/BioGRID) [PMID 22493164]; RAD23A (IntAct/BioGRID) [PMID 32296183]; RC3H2 (IntAct/BioGRID) [PMID 22493164]; RCHY1 (IntAct/BioGRID) [PMID 22493164]; RNF111 (IntAct/BioGRID) [PMID 22493164]; RNF113A (IntAct/BioGRID) [PMID 22493164]; RNF138 (IntAct/BioGRID) [PMID 22493164]; RNF141 (IntAct/BioGRID) [PMID 22493164]; RNF168 (IntAct/BioGRID) [PMID 32296183].
TRIM8 interacts with RNF181 (IntAct/BioGRID) [PMID 22493164]; RNF41 (IntAct/BioGRID) [PMID 22493164]; RNF7 (IntAct/BioGRID) [PMID 22493164]; RUFY3 (BioGRID) [PMID 33961781]; SIAH1 (IntAct/BioGRID) [PMID 22493164]; SOCS1 (BioGRID/HPRD) [PMID 12163497, 29991678]; TARDBP (IntAct) [PMID 32814053]; TICAM1 (BioGRID) [PMID 28747347]; TNFAIP3 (BioGRID) [PMID 23105109]; TNIP3 (IntAct/BioGRID) [PMID 32268115, 32296183]; TNPO2 (IntAct/BioGRID) [PMID 32296183]; TNS2 (IntAct/BioGRID) [PMID 32296183]; TP53 (BioGRID) [PMID 22262183]; TRAF5 (IntAct/BioGRID) [PMID 22493164]; TRIM15 (IntAct/BioGRID) [PMID 22493164]; TRIM2 (IntAct/BioGRID) [PMID 22493164]; TRIM21 (IntAct/BioGRID) [PMID 22493164]; TRIM24 (IntAct/BioGRID) [PMID 22493164]; TRIM25 (IntAct/BioGRID) [PMID 22493164]; TRIM27 (IntAct) [PMID 22829933]; TRIM39 (IntAct/BioGRID) [PMID 22493164]; TRIM43 (IntAct/BioGRID) [PMID 22493164]; TRIM47 (IntAct/BioGRID) [PMID 22493164]; TRIM9 (IntAct/BioGRID) [PMID 22493164]; TUBG1 (BioGRID) [PMID 31904480].
TRIM8 interacts with UBASH3A (IntAct/BioGRID) [PMID 32296183]; UBE2D1 (IntAct/BioGRID) [PMID 19549727, 32296183]; UBE2D2 (IntAct/BioGRID) [PMID 19549727, 22084099]; UBE2D3 (IntAct/BioGRID) [PMID 19549727]; UBE2D4 (IntAct/BioGRID) [PMID 19549727, 32296183]; UBE2L6 (IntAct/BioGRID) [PMID 19549727, 32296183]; UBE2V1 (IntAct/BioGRID) [PMID 19549727]; UBE2W (IntAct/BioGRID) [PMID 19549727]; UBXN7 (IntAct/BioGRID) [PMID 32296183]; UHRF2 (IntAct/BioGRID) [PMID 22493164]; USP2 (BioGRID) [PMID 23105109]; USP21 (BioGRID) [PMID 23105109]; USP39 (BioGRID) [PMID 23105109]; USP5 (IntAct/BioGRID) [PMID 32296183]; USP7 (BioGRID) [PMID 21988832, 23105109]; XIAP (IntAct/BioGRID) [PMID 22493164]; YOD1 (IntAct/BioGRID) [PMID 32296183].